GO term: nuclear cap binding complex
Species: Saccharomyces cerevisiae S288C
Database: Gene Ontology annotations
Description: A conserved heterodimeric protein complex that binds to the 5' terminal cap structure m7G(5')ppp(5')N of nascent eukaryotic RNA polymerase II transcripts such as pre-mRNA and U snRNA. The consists of proteins known as CBP20 and CBP80, binds to cap structures in the nucleus, and is involved in pre-mRNA splicing, 3'-end formation, and RNA nuclear export.
Identifier: GO:0005846
Synonyms: nuclear CBC
Parent terms: is a RNA cap binding complex
Aspect: cellular component
Evidence codes: IBA biological aspect of ancestor; IDA direct assay; IEA electronic annotation; IPI physical interaction

Genes annotated directly (2):
- CBC2 (nuclear cap-binding protein subunit CBC2): part of, IDA PMID:8811086; IPI PMID:8811086; IEA; IBA
- STO1 (Sto1p): part of, IDA PMID:8811086; IPI PMID:8811086; IEA; IBA
